DNA exonuclease activity
Mus musculus, Gene Ontology annotations

Catalysis of the sequential cleavage of mononucleotides from a free 5' or 3' terminus of a DNA molecule.

Identifier: GO:0004529
Parent terms: is a exonuclease activity; is a DNA nuclease activity
Child terms with annotated genes: DNA exonuclease activity, producing 5'-phosphomonoesters (27)
Aspect: molecular function
Evidence codes: IDA direct assay; ISO sequence orthology

Genes annotated directly (2):
- Trex1 (three prime repair exonuclease 1): enables, IDA PMID:25848017
- Aen (apoptosis enhancing nuclease): enables, ISO

Further genes annotated to more specific terms (26):
Exo1, Exo5, Trex2, Rad9a, Meiob, Apex2, Dclre1b, Mre11a, Pld3, Nme7, Dclre1a, Polg, Mgme1, Exd2, Rexo2, Pole, Nme8, Pold1, Tatdn3, Isg20, Pld4, Nme5, Dclre1c, Nme1, Tatdn1,
Apex1
